GO term: sphingomyelin metabolic process
Species: Bos taurus
Database: Gene Ontology annotations
Description: The chemical reactions and pathways involving sphingomyelin, N-acyl-4-sphingenyl-1-O-phosphorylcholine, any of a class of phospholipids in which the amino group of sphingosine is in amide linkage with one of several fatty acids, while the terminal hydroxyl group of sphingosine is esterified to phosphorylcholine.
Identifier: GO:0006684
Synonyms: sphingomyelin metabolism
Parent terms: is a phospholipid metabolic process; is a sphingolipid metabolic process
Child terms with annotated genes: sphingomyelin catabolic process (7); sphingomyelin biosynthetic process (10)
Aspect: biological process
Evidence codes: IBA biological aspect of ancestor; IEA electronic annotation

Genes annotated directly (2):
- SMPD5 (sphingomyelin phosphodiesterase 5): involved in, IBA
- ENPP7 (ectonucleotide pyrophosphatase/phosphodiesterase 7): involved in, IEA

Further genes annotated to more specific terms (16):
- SGMS1 (sphingomyelin synthase 1)
- CERS5 (ceramide synthase 5)
- SMPDL3B (sphingomyelin phosphodiesterase acid like 3B)
- CERT1 (ceramide transporter 1)
- SMPD1 (sphingomyelin phosphodiesterase 1)
- SGMS2 (sphingomyelin synthase 2)
- OSBP (oxysterol binding protein)
- CERS4 (ceramide synthase 4)
- SPTSSA (serine palmitoyltransferase small subunit A)
- SMPD3 (sphingomyelin phosphodiesterase 3)
- SMPD2 (sphingomyelin phosphodiesterase 2)
- DEGS1 (delta 4-desaturase, sphingolipid 1)
- KDSR (3-ketodihydrosphingosine reductase)
- SPTLC1 (serine palmitoyltransferase long chain base subunit 1)
- SMPDL3A (sphingomyelin phosphodiesterase acid like 3A)
- SMPD4 (sphingomyelin phosphodiesterase 4)
